Gene list: DG(16:1n7/0:0/22:5n3)
Species: Homo sapiens
Database: Harmonizome dataset HMDB Metabolites of Enzymes
Link: http://www.hmdb.ca/metabolites/HMDB56175
Set type: metabolite
Association: protein-metabolite associations by manual literature curation
Measurement: association by literature curation

Genes (108):
AGK, AKAP13, ARAF, ARHGAP29, ARHGAP45, ARHGEF2, ARHGEF28, AWAT1, AWAT2, BRAF, CDC42BPA, CDC42BPB, CDC42BPG, CDIPT, CDS1, CDS2, CEL, CHPT1, CIT, DAGLA, DAGLB, DEF8, DGAT1, DGAT2, DGAT2L6,
DGKA, DGKB, DGKD, DGKE, DGKG, DGKH, DGKI, DGKK, DGKQ, GAL3ST1, GMIP, KSR1, KSR2, LIPC, LIPE, LIPF, LIPG, LPL, MOGAT1, MOGAT2, MOGAT3, MYO9B, PCYT1A, PGS1, PITPNM1,
PLCB1, PLCB2, PLCB3, PLCB4, PLCD1, PLCD3, PLCD4, PLCE1, PLCG1, PLCG2, PLCH1, PLCH2, PLCZ1, PLEKHM1, PLEKHM3, PLPP1, PLPP2, PLPP3, PNLIP, PNLIPRP1, PNLIPRP2, PNLIPRP3, PNPLA2, PNPLA3, PNPLA4,
PRKCA, PRKCB, PRKCD, PRKCE, PRKCG, PRKCH, PRKCI, PRKCQ, PRKCZ, PRKD1, PRKD2, PRKD3, RAF1, RAPGEF2, RASGRP1, RASGRP2, RASGRP4, RASSF1, ROCK1, ROCK2, SGMS1, SGMS2, SLC27A1, STAC3, TNS2,
TRPC3, TRPC6, TRPC7, UNC13A, UNC13B, UNC13C, VAV2, VAV3
